Organism: Mus musculus
Source: MSigDB 2026.2.Mm, Mammalian Phenotype Ontology

Members (15):
- Best1 (bestrophin 1)
- Brwd1 (bromodomain and WD repeat domain containing 1)
- Cd59b (CD59b antigen)
- Csf1 (colony stimulating factor 1 (macrophage))
- Ephb6 (Eph receptor B6)
- Fbxo24 (F-box protein 24)
- Ide (insulin degrading enzyme)
- Kcng4 (potassium voltage-gated channel, subfamily G, member 4)
- Pfdn5 (prefoldin 5)
- Pfn3 (profilin 3)
- Pfn4 (profilin family, member 4)
- Prm2 (protamine 2)
- Qki (quaking, KH domain containing RNA binding)
- Trpv6 (transient receptor potential cation channel, subfamily V, member 6)
- Vps13b (vacuolar protein sorting 13B)

Gene list: MP_NECROSPERMIA
condition in which spermatozoa in seminal fluid are dead or motionless
Exact source: MP:0009325
